cdx4
Danio rerio, FishEnrichr library GO Biological Process 2018

Set type: genes annotated to a Gene Ontology biological process

Genes (26):
rbpja, nog3, cep290, ift172, prkcsh, greb1l, notch3, gli2a, wnt5a, rbpjb, pde1a, pard6gb, kif3b, dnaaf11, mib1, tnnt2a, nek8, igf2b, rp2, iqcb1, six2a, invs, ift54, atp6v0d1, kirrel1b,
cfap298
